Nkx2-1
Homo sapiens, Harmonizome dataset MotifMap Predicted Transcription Factor Targets

NK2 homeobox 1. This gene encodes a protein initially identified as a thyroid-specific transcription factor. The encoded protein binds to the thyroglobulin promoter and regulates the expression of thyroid-specific genes but has also been shown to regulate the expression of genes involved in morphogenesis. Mutations and deletions in this gene are associated with benign hereditary chorea, choreoathetosis, congenital hypothyroidism, and neonatal respiratory distress, and may be associated with thyroid cancer. Multiple transcript variants encoding different isoforms have been found for this gene. This gene shares the symbol/alias 'TTF1' with another gene, transcription termination factor 1, which plays a role in ribosomal gene transcription. [provided by RefSeq, Feb 2014] (NCBI Entrez Gene Database, 7080)

Set type: transcription factor
Association: target gene-transcription factor associations predicted using known transcription factor binding site motifs
Measurement: association by computational motif search

Genes (2):
ZIC5, MYL4
